Disease: developmental and epileptic encephalopathy 94
Species: Drosophila melanogaster
Database: Alliance of Genome Resources disease annotations
Description: A developmental and epileptic encephalopathy characterized by onset of multiple seizure types in the first few years of life and associated with poor prognosis and that has material basis in heterozygous mutation in the CHD2 gene on chromosome 15q26.
Identifier: DOID:0081325
Synonyms: CHD2-related disorder; DEE94
Parent terms: is a developmental and epileptic encephalopathy
Evidence codes: IEA electronic annotation

Associated genes (1):
- Chd1 (Chromodomain-helicase-DNA-binding protein 1): implicated via orthology, IEA based on CHD2 (Hsa)
